Transcription factor: PRDM4 (PR/SET domain 4)
Species: Homo sapiens
Database: ChEA3 tissue library, muscle
Content: genes co-expressed with the factor in samples of this tissue

Co-expressed genes (300):
ADSS2, ARCN1, ACBD3, AMMECR1L, ETF1, TARS1, LRRC59, TMED2, NUS1, CSNK1G1, MGAT2, PALB2, COPB1, SEC23B, DIMT1, TMED7-TICAM2, HPS3, SMIM15, DYRK3, SRP72, PACC1, FAF2, HEATR1, MEX3C, C5orf34,
TUBA1C, SLBP, TBL2, EDEM1, KTI12, PRPF40A, AATF, XRN2, SLC71A2, TDP1, RAB8A, MOB1A, PABPC1, ODF2, ARF6, TMEM39A, TOP1MT, ZNF410, MASTL, XPO6, STT3A, SERPINB8, RCC2, DNAJC9, SND1,
CUL4B, ULBP3, TOPBP1, GANAB, BAZ1A, XPOT, NIPA2, SRSF9, SPTLC1, ABCE1, CAPRIN1, STX6, NRAS, GNPNAT1, SACM1L, UTP25, EAF1, HOXA1, BBS7, HNRNPF, ZFP69, ZNF473, FBXW8, AC093616.4, HSPA13,
ERI1, COPB2, CDYL2, SMOX, NUP50, PIGCP1, TMF1, KIAA0753, JOSD1, VANGL1, STX2, CDR2, PI4K2B, MTCL3, TNPO1, SMARCA5, CNOT8, SRPRB, CANX, GTF2E2, MTA2, CLIC1, GDI2, AEN, RARS1,
HAUS6, SHC1, RFWD3, DCLRE1B, NECTIN3, CSNK2A2, ALDH18A1, PRRC1, FUCA2, SLC39A6, RECQL, LRRC8D, ARFIP2, SEC24A, PRELID3B, API5, ACTG1, TNFRSF10B, DDX21, VIM, CLTC, SEC61A1, CRK, UTP18, ACLY,
VCF1, FADD, GARS1, SEC31A, CEP164, PARP4, GOLGA5, BORA, PTPN9, TWF1, KYAT3, AP3B1, KLHL9, GLUD1, PGBD1, CCT5, ABI1, SMURF2, LMAN1, PGM2, GMPS, SLC35F2, ALG2, WDR46, PDCD6IP,
COPA, CLTA, ACTR3, YES1, ASCC3, GGH, SUPT16H, CSNK1A1, ERO1A, SARS1, WDHD1, ANO10, CAPN2, SEC22B, TMED7, ERLIN1, LRP11, RAD18, RAB35, MINPP1, DIS3, POC1A, PSMG1, TCFL5, GPRIN1,
FAM86DP, EIF3D, POP1, SET, HNRNPC, ZNF416, ZSCAN32, MIEF1, CENPN, RPN1, PIP4K2A, EIF2AK4, FOXD1, COPG1, TM9SF2, TCP11L1, DNAJC1, MCMBP, FAM91A1, TULP3, MELK, GFPT1, RCN1, PI4K2A, ASB7,
PPAT, SLC35G2, RAP1GDS1, HMGN4, UNC45A, PTBP3, RBBP8, SEC24D, MTMR2, RIN1, ZMPSTE24, PES1, ATP11C, CORO1C, KPNB1, PRPS2, GOLM1, SLC71A1, EXOC1, KDELR2, SOCS4, ELK3, UBASH3B, MPDU1, GFPT2,
KIF2A, NECAP2, ANKS6, ZBTB33, FAM187A, PPP1R18, ROCK1, MAP4K4, NANP, CTTNBP2NL, IARS1, RAN, GNL3LP1, TMBIM6, SLC35B4, SLC39A9, ZNF281, SLC25A43, FYN, DONSON, TM9SF3, SRPK1, CERS2, IQGAP1, HIF1A,
SLC7A11, SGPP1, ADPGK, TRUB1, PTPN1, DNAJC14, VPS33B, UBA6, TXLNA, TMEM263, DDX31, TP53, TAF1A, PHLDA1, HMGXB3, ZWILCH, TMX1, POT1, CIT, GALNT7, IFT70B, ASB6, CALR, EPRS1, SIGMAR1,
NEIL3, ZFP69B, CMTM6, MCTS2, SMARCAD1, ELF4, PTBP1, RNF40, ENTPD7, SF3B2, E2F7, SRXN1, RIPK2, SLC30A5, ARFGAP3, ZNF816, TGIF1, SMPD2, DZIP1, SLC25A32, MTDH, HMGXB4, PA2G4, MCUB, TRIM26
